Organism: Mus musculus
Source: Enrichr library MGI Mammalian Phenotype 2017
Set type: genes associated with a phenotype

Genes (41):
Abcd2, Atm, Atp6ap1, Atp7b, Hpca, Cp, Csf1r, Ctsd, Dst, Erbb3, Fig4, Flt1, Gpr37, Hfe, Htt, Kif1a, Lrp8, Ltn1, Lynx1, Mpz, Psap, Ndufs4, Nos2, Npas4, Park7,
PCDHG, Pex13, Pitrm1, Prkn, Prnp, Psen1, Retreg1, Sbf2, Slc18a2, Slc33a1, Slc9a1, Sod2, Sorl1, Stxbp1, Ubb, Vegfb

Gene set: MP:0003224 neuron degeneration
